Organism: Homo sapiens
Source: Gene Ontology annotations
Aspect: cellular component
Evidence codes: IDA direct assay; IEA electronic annotation; ISS sequence or structural similarity

Genes annotated directly (4):
- ABCB11 (ATP binding cassette subfamily B member 11): located in, ISS
- AQP8 (aquaporin 8): located in, IDA PMID:18948439; ISS; IEA
- KCNA5 (potassium voltage-gated channel subfamily A member 5): located in, IEA
- MIP (major intrinsic protein of lens fiber): located in, IEA

GO term: intracellular canaliculus
An apical plasma membrane part that forms a narrow enfolded luminal membrane channel, lined with numerous microvilli, that appears to extend into the cytoplasm of the cell. A specialized network of intracellular canaliculi is a characteristic feature of parietal cells of the gastric mucosa in vertebrates.
Identifier: GO:0046691
Synonyms: canalicular membrane
Parent terms: is a cellular anatomical structure; part of apical plasma membrane
